Organism: Homo sapiens
Source: GTRD 20.06 (part 5 of 7)
Method: at least one ChIP-seq meta-cluster of the factor in the promoter, -1000 to +100 bp from the transcription start site

Bound genes, continued:
LINC01843, LINC01844, LINC01852, LINC01856, LINC01864, LINC01888, LINC01893, LINC01902, LINC01923, LINC01956, LINC01961, LINC01962, LINC01968, LINC01970, LINC01972, LINC01973, LINC01979, LINC01990, LINC01993, LINC02011, LINC02014, LINC02018, LINC02026, LINC02028, LINC02043,
LINC02056, LINC02076, LINC02139, LINC02140, LINC02166, LINC02168, LINC02175, LINC02179, LINC02202, LINC02210, LINC02225, LINC02226, LINC02236, LINC02245, LINC02249, LINC02259, LINC02268, LINC02276, LINC02280, LINC02285, LINC02288, LINC02321, LINC02323, LINC02325, LINC02352,
LINC02356, LINC02361, LINC02363, LINC02372, LINC02381, LINC02391, LINC02404, LINC02418, LINC02432, LINC02453, LINC02481, LINC02482, LINC02572, LINC02593, LINC02609, LINC02610, LINC02611, LINC02614, LINC02633, LINC02644, LINC02682, LINC02685, LINC02688, LINC02691, LINC02709,
LINC02722, LINC02724, LINC02731, LINC02733, LINC02734, LINC02739, LINC02749, LINC02757, LINC02762, LINC02774, LINC02777, LINC02798, LINC02817, LINC02846, LINC02848, LINC02851, LINC02870, LINC02872, LINC02875, LINC02891, LINC02899, LINC02901, LINC02908, LINC02951, LINC02963,
LINC02965, LINC02980, LINC02981, LINC02983, LINC02985, LINC02987, LINC02990, LINC03008, LINC03009, LINC03011, LINC03014, LINC03015, LINC03018, LINC03021, LINC03025, LINC03050, LINC03052, LINC03053, LINC03057, LINC03062, LINC03100, LINC03125, LINC03126, LINC03143, LINC03146,
LINC03234, LINC03235, LINGO1, LINGO1-AS1, LINS1, LIPA, LIPE, LIPG, LIPT1, LIPT2, LIPT2-AS1, LITAF, LITATS1, LIX1L, LIX1L-AS1, LKAAEAR1, LLGL1, LLGL2, LLPH, LLPH-DT, LMAN1, LMAN2, LMAN2L, LMBR1, LMBR1L,
LMBRD1, LMBRD2, LMCD1, LMF1, LMF1-AS1, LMF2, LMLN, LMNA, LMNB1, LMNB1-DT, LMNB2, LMNTD2, LMO1, LMO2, LMO4, LMO7, LMO7-AS1, LMOD1, LMTK1, LMTK2, LMTK3, LMX1A, LMX1B, LMX1B-DT, LNC-LBCS,
LNCATV, LNCOC1, LNCTAM34A, LNP1, LNPEP, LNPK, LNX2, LOC100128093, LOC100128334, LOC100128655, LOC100128770, LOC100129434, LOC100130612, LOC100133225, LOC100133252, LOC100287290, LOC100287808, LOC100288073, LOC100288637, LOC100289230, LOC100419318, LOC100419928, LOC100420800, LOC100421165, LOC100421259,
LOC100421386, LOC100422398, LOC100422399, LOC100422497, LOC100422519, LOC100505942, LOC100506235, LOC100507053, LOC100652758, LOC100996437, LOC100996660, LOC101926907, LOC101926948, LOC101926964, LOC101927344, LOC101927468, LOC101927495, LOC101927572, LOC101927608, LOC101927609, LOC101927687, LOC101927702, LOC101927708, LOC101927793, LOC101927993,
LOC101928053, LOC101928087, LOC101928230, LOC101928295, LOC101928450, LOC101928499, LOC101928782, LOC101928796, LOC101928965, LOC101929073, LOC101929270, LOC101929297, LOC101929408, LOC101929536, LOC101929538, LOC101929566, LOC101929609, LOC101929657, LOC101929698, LOC102546299, LOC102723324, LOC102723971, LOC102724087, LOC102724135, LOC102724159,
LOC102724511, LOC105274304, LOC105369147, LOC105369167, LOC105369728, LOC105369885, LOC105370061, LOC105370103, LOC105370455, LOC105370532, LOC105370645, LOC105370670, LOC105370777, LOC105370792, LOC105370802, LOC105370921, LOC105370947, LOC105370969, LOC105371062, LOC105371083, LOC105371240, LOC105371430, LOC105371899, LOC105372143, LOC105372165,
LOC105372253, LOC105372295, LOC105372430, LOC105372435, LOC105372480, LOC105372558, LOC105372705, LOC105372710, LOC105372969, LOC105373352, LOC105373888, LOC105373974, LOC105374308, LOC105374901, LOC105374971, LOC105375344, LOC105375589, LOC105375614, LOC105376060, LOC105376805, LOC105377134, LOC105377155, LOC105377366, LOC105378289, LOC105378482,
LOC105378933, LOC107984399, LOC107984643, LOC107984851, LOC107984948, LOC107985020, LOC107985101, LOC107985532, LOC107985789, LOC107986277, LOC107987282, LOC110467521, LOC112268270, LOC112268411, LOC115308161, LOC122526780, LOC124900192, LOC124900193, LOC124900217, LOC124900270, LOC124900275, LOC124900329, LOC124900339, LOC124900372, LOC124900375,
LOC124900379, LOC124900430, LOC124900433, LOC124900559, LOC124900824, LOC124901355, LOC124901405, LOC124901409, LOC124901582, LOC124902108, LOC124902280, LOC124902453, LOC124902727, LOC124902769, LOC124902923, LOC124903031, LOC124903398, LOC124903629, LOC124903667, LOC124903670, LOC124903750, LOC124903852, LOC124903931, LOC124904039, LOC124904048,
LOC124904403, LOC124904411, LOC124904522, LOC124904535, LOC124904544, LOC124904613, LOC124904631, LOC124904640, LOC124904642, LOC124904695, LOC124904795, LOC124904890, LOC124904917, LOC124905068, LOC124905069, LOC124905119, LOC124905134, LOC124905176, LOC124905258, LOC124906002, LOC124906209, LOC124906712, LOC124906892, LOC124907725, LOC124907880,
LOC124907890, LOC124908064, LOC124909376, LOC127814295, LOC283683, LOC284788, LOC284798, LOC286177, LOC317727, LOC375196, LOC389199, LOC389602, LOC391092, LOC392180, LOC392787, LOC400622, LOC400627, LOC400748, LOC401442, LOC403312, LOC441239, LOC442497, LOC646012, LOC646548, LOC729654,
LOC729732, LOC730098, LOC780529, LOH12CR2, LONP1, LONP2, LONRF1, LONRF2P1, LONRF3, LOX, LOXL1, LOXL1-AS1, LOXL2, LOXL2-AS1, LOXL3, LOXL4, LPAR1, LPAR2, LPAR3, LPAR5, LPCAT1, LPCAT3, LPCAT4, LPGAT1, LPGAT1-AS1,
LPIN2, LPIN3, LPL, LPP, LPP-AS2, LPXN, LRAT, LRATD1, LRATD2, LRBA, LRCH1, LRCH3, LRCH4, LRCOL1, LRFN2, LRFN3, LRFN4, LRFN5, LRIF1, LRIG1, LRIG2, LRIG2-DT, LRIG3, LRIG3-DT, LRMDA,
LRP1, LRP1-AS, LRP10, LRP11, LRP12, LRP1B, LRP2, LRP2BP, LRP3, LRP4, LRP4-AS1, LRP5, LRP5L, LRP6, LRP8, LRPAP1, LRR1, LRRC1, LRRC10B, LRRC14, LRRC14B, LRRC15, LRRC2, LRRC20, LRRC23,
LRRC24, LRRC25, LRRC26, LRRC27, LRRC28, LRRC3, LRRC3-DT, LRRC32, LRRC32-AS1, LRRC34, LRRC36, LRRC37A11P, LRRC37A17P, LRRC37A3, LRRC37A5P, LRRC37A6P, LRRC37A7P, LRRC37B, LRRC38, LRRC3B, LRRC4, LRRC40, LRRC41, LRRC42, LRRC43,
LRRC45, LRRC46, LRRC47, LRRC49, LRRC4B, LRRC4C, LRRC51, LRRC56, LRRC57, LRRC58, LRRC59, LRRC61, LRRC63, LRRC7, LRRC71, LRRC74B, LRRC75A, LRRC75B, LRRC78P, LRRC8A, LRRC8B, LRRC8C, LRRC8C-DT, LRRC8D, LRRC8E,
LRRC9, LRRCC1, LRRD1, LRRFIP1, LRRFIP2, LRRIQ1, LRRIQ3, LRRK1, LRRK2, LRRN1, LRRN2, LRRN3, LRRTM1, LRRTM4, LRRTM4-AS1, LRSAM1, LRTM2, LRWD1, LSG1, LSM1, LSM10, LSM11, LSM14A, LSM14B, LSM2,
LSM3, LSM4, LSM5, LSM6, LSM7, LSM8, LSP1, LSP1P4, LSR, LSS, LST1, LTA4H, LTAP1, LTB4R, LTBP1, LTBP2, LTBP3, LTBP4, LTBR, LTC4S, LTF, LTK, LTO1, LTV1, LUC7L,
LUC7L2, LUC7L3, LUM, LURAP1, LURAP1L, LUZP1, LUZP2, LVRN, LXN, LY6E, LY6G5C, LY6H, LY6K, LY6S-AS1, LY75, LY75-CD302, LYAR, LYL1, LYN, LYNX1, LYPD1, LYPD3, LYPD5, LYPD6, LYPD6B,
LYPLA1, LYPLA2, LYPLAL1, LYPLAL1-DT, LYRM1, LYRM2, LYRM4, LYRM7, LYRM9, LYSET, LYSMD2, LYSMD3, LYSMD4, LYST, LZIC, LZTFL1, LZTR1, LZTS1, LZTS2, LZTS3, M1AP, M6PR, MAB21L4, MACF1, MACIR,
MACO1, MACROD1, MACROD2, MACROH2A1, MACROH2A2, MAD1L1, MAD2L1, MAD2L1BP, MAD2L2, MADCAM1, MADD, MAEA, MAEL, MAF, MAF1, MAFA, MAFB, MAFF, MAFG, MAFK, MAFTRR, MAG, MAGEA4, MAGED1, MAGED2,
MAGI1, MAGI2, MAGI2-AS3, MAGI3, MAGIX, MAGOH, MAGOH-DT, MAGOHB, MAHAC, MAIP1, MAJIN, MAK, MAK16, MAL, MAL2, MALAT1, MALRD1, MALT1, MALT1-AS1, MAMDC4, MAML1, MAML2, MAML3, MAMLD1, MAMSTR,
MAN1A1, MAN1A2, MAN1B1, MAN1B1-DT, MAN1C1, MAN2A2, MAN2B1, MAN2B2, MAN2C1, MANBA, MANBAL, MANEA, MANEA-DT, MANEAL, MANF, MANSC1, MAOA, MAOB, MAP1A, MAP1B, MAP1LC3A, MAP1LC3B, MAP1S, MAP2, MAP2K1,
MAP2K2, MAP2K3, MAP2K4, MAP2K4P1, MAP2K5, MAP2K5-DT, MAP2K6, MAP2K7, MAP3K1, MAP3K10, MAP3K11, MAP3K12, MAP3K13, MAP3K14, MAP3K15, MAP3K2, MAP3K2-DT, MAP3K20, MAP3K21, MAP3K3, MAP3K4, MAP3K4-AS1, MAP3K5, MAP3K6, MAP3K7,
MAP3K7CL, MAP3K8, MAP3K9, MAP3K9-DT, MAP4, MAP4K1, MAP4K1-AS1, MAP4K2, MAP4K3, MAP4K3-DT, MAP4K4, MAP4K5, MAP6, MAP6D1, MAP7, MAP7-AS1, MAP7D1, MAP7D2, MAP7D3, MAP9, MAPDA, MAPK1, MAPK10, MAPK11, MAPK12,
MAPK13, MAPK14, MAPK15, MAPK1IP1L, MAPK3, MAPK4, MAPK6, MAPK6-DT, MAPK7, MAPK8, MAPK8IP1, MAPK8IP2, MAPK8IP3, MAPK9, MAPK9-DT, MAPKAP1, MAPKAPK2, MAPKAPK3, MAPKAPK5, MAPKAPK5-AS1, MAPKBP1, MAPRE2, MAPRE3, MAPT, MAPT-IT1,
MARCHF10, MARCHF10-DT, MARCHF11, MARCHF2, MARCHF3, MARCHF4, MARCHF5, MARCHF6, MARCHF6-DT, MARCHF7, MARCHF8, MARCHF9, MARCKS, MARCKSL1, MARCO, MARF1, MARK1, MARK2, MARK2P19, MARK3, MARK4, MARS1, MARS2, MARVELD1, MARVELD2,
MAST1, MAST2, MAST3, MAST4, MASTL, MAT2A, MAT2B, MATCAP1, MATCAP2, MATK, MATN1, MATN2, MATN3, MATN4, MATR3, MAU2, MAVS, MAX, MAZ, MB21D2, MBD1, MBD3, MBD3L1, MBD4, MBD5,
MBD6, MBIP, MBL1P, MBLAC1, MBLAC2, MBNL1, MBNL1-AS1, MBNL3, MBOAT1, MBOAT2, MBOAT7, MBP, MBTD1, MBTPS1, MBTPS2, MC1R, MC5R, MCAM, MCAT, MCC, MCCC1, MCCC2, MCCD1, MCEE, MCF2,
MCF2L, MCF2L2, MCF2L2P1, MCFD2, MCHR1, MCHR2-AS1, MCIDAS, MCL1, MCM10, MCM2, MCM3, MCM3AP, MCM3AP-AS1, MCM4, MCM5, MCM6, MCM7, MCM8, MCM8-AS1, MCM9, MCMBP, MCMDC2, MCOLN1, MCOLN2, MCOLN3,
MCPH1, MCPH1-DT, MCRIP1, MCRIP2, MCRS1, MCTP1, MCTP2, MCU, MCUB, MCUR1, MDC1, MDFI, MDFIC, MDGA1, MDGA2, MDH1, MDH1B, MDH2, MDK, MDM2, MDM4, MDN1, MDP1, ME1, ME2,
ME3, MEA1, MEAF6, MEAK7, MECOM, MECP2, MECR, MED10, MED12, MED12L, MED13, MED13L, MED14, MED15, MED16, MED17, MED19, MED20, MED21, MED22, MED23, MED24, MED25, MED26, MED27,
MED28, MED28-DT, MED29, MED30, MED31, MED4, MED6, MED7, MED8, MED9, MEDAG, MEF2A, MEF2C, MEF2C-AS1, MEF2C-AS2, MEF2D, MEG3, MEGF10, MEGF11, MEGF6, MEGF8, MEGF9, MEIG1, MEIOB, MEIOC,
MEIS1, MEIS1-AS2, MEIS2, MEIS3, MEIS3P2, MELK, MELTF, MELTF-AS1, MEMO1, MEMO1P4, MEN1, MEOX2, MEPCE, MERTK, MESD, MESP1, MESP2, MEST, MESTIT1, MET, METAP1, METAP1D, METAP2, Metazoa_SRP, METRN,
METRNL, METTL1, METTL13, METTL14, METTL14-DT, METTL15, METTL16, METTL17, METTL18, METTL21A, METTL21AP1, METTL22, METTL23, METTL24, METTL25, METTL25B, METTL26, METTL27, METTL2A, METTL2B, METTL3, METTL4, METTL5, METTL6, METTL8,
METTL9, MEX3A, MEX3B, MEX3C, MEX3D, MFAP1, MFAP2, MFAP3, MFAP4, MFAP5, MFF, MFF-DT, MFGE8, MFHAS1, MFN1, MFN2, MFNG, MFSD1, MFSD11, MFSD12, MFSD2A, MFSD2B, MFSD6, MFSD6L, MFSD8,
MGA, MGAM, MGAT1, MGAT2, MGAT3, MGAT4A, MGAT4B, MGAT4C, MGAT4D, MGAT5, MGAT5B, MGC12916, MGC16275, MGLL, MGME1, MGMT, MGP, MGRN1, MGST1, MGST3, MHENCR, MIA2, MIA2-AS1, MIA3, MIAT,
MIB1, MIB2, MICA, MICAL1, MICAL2, MICAL3, MICALL1, MICALL2, MICB, MICOS10, MICOS10-DT, MICOS13, MICU1, MICU2, MICU3, MID1, MID2, MIDEAS, MIDEAS-AS1, MIDN, MIEF1, MIEF2, MIEN1, MIER1, MIER2,
MIER3, MIF, MIF4GD, MIF4GD-DT, MIGA1, MIGA2, MIIP, MILIP, MIMS1, MIMS2, MIMT1, MINAR1, MINCR, MINDY1, MINDY2, MINDY2-DT, MINDY4, MINK1, MINPP1, MIOS, MIPEP, MIPOL1, MIR1-1, MIR1-1HG, MIR100HG,
MIR1225, MIR1226, MIR1228, MIR124-1HG, MIR124-2, MIR124-3, MIR1244-3, MIR1246, MIR1250, MIR1258, MIR126, MIR1260B, MIR1268B, MIR1289-1, MIR129-2, MIR1302-3, MIR130A, MIR130AHG, MIR132, MIR137HG, MIR138-1, MIR142HG, MIR146B, MIR1470, MIR148A,
MIR149, MIR150, MIR152, MIR153-1, MIR153-2, MIR1538, MIR155HG, MIR17HG, MIR191, MIR1915, MIR1915HG, MIR193A, MIR193B, MIR193BHG, MIR196A1, MIR199B, MIR200A, MIR200B, MIR200CHG, MIR202HG, MIR203A, MIR203B, MIR210, MIR210HG, MIR2113HG,
MIR212, MIR219A1, MIR2276, MIR22HG, MIR23A, MIR23B, MIR27A, MIR27B, MIR301B, MIR3124, MIR3142HG, MIR3143, MIR3150BHG, MIR3153, MIR3154, MIR3155A, MIR3178, MIR3180-4, MIR3180-5, MIR3181, MIR3185, MIR3187, MIR3188, MIR3190, MIR3193,
MIR3195, MIR3196, MIR3197, MIR3199-2, MIR31HG, MIR3202-2, MIR320A, MIR339, MIR345, MIR34AHG, MIR34B, MIR34C, MIR3613, MIR3621, MIR3659HG, MIR3661, MIR3663, MIR3665, MIR3667HG, MIR3678, MIR369, MIR375, MIR378A, MIR378D2HG, MIR3912,
MIR3913-1, MIR3928, MIR3936HG, MIR3939, MIR3945, MIR410, MIR412, MIR425, MIR4252, MIR4258, MIR4273, MIR4281, MIR429, MIR4307, MIR4309, MIR4322, MIR4323, MIR4425, MIR4434, MIR4435-2HG, MIR4449, MIR4453HG, MIR4456, MIR4458HG, MIR4466,
MIR4470, MIR4477A, MIR4479, MIR4482, MIR4487, MIR4488, MIR4492, MIR4497, MIR449C, MIR4500HG, MIR4505, MIR4507, MIR4512, MIR4515, MIR4519, MIR4520-2, MIR4521, MIR4522, MIR4525, MIR4526, MIR4530, MIR4536-1, MIR4538, MIR4634, MIR4638,
MIR4664, MIR4665, MIR4669, MIR4672, MIR4674, MIR4706, MIR4710, MIR4716, MIR4727, MIR4733, MIR4733HG, MIR4734, MIR4740, MIR4754, MIR4757, MIR4767, MIR4777, MIR4783, MIR4787, MIR4795, MIR486-1, MIR4999, MIR503, MIR5087, MIR5091,
MIR5093, MIR5188, MIR548AL, MIR548AW, MIR548Z, MIR5588, MIR562, MIR5684, MIR5689HG, MIR5691, MIR5695, MIR5696, MIR5700, MIR5708, MIR572, MIR574, MIR5787, MIR584, MIR596, MIR600HG, MIR6068, MIR6077, MIR6080, MIR6089, MIR6090,
MIR615, MIR616, MIR618, MIR623, MIR638, MIR643, MIR6508, MIR662, MIR663B, MIR6720, MIR6737, MIR6752, MIR6776, MIR6781, MIR6786, MIR6790, MIR6813, MIR6815, MIR6821, MIR6825, MIR6853, MIR6892, MIR7-3, MIR7-3HG, MIR7153,
MIR7155, MIR760, MIR762, MIR762HG, MIR769, MIR7854, MIR7974, MIR8078, MIR9-1, MIR9-1HG, MIR9-3HG, MIR933, MIR9500, MIR99AHG, MIRLET7I, MIRLET7IHG, MIS12, MIS18BP1, MISFA, MISO1, MISP, MISP3, MITD1, MITF, MIX23,
MIXL1, MKI67, MKKS, MKLN1, MKLN1-AS, MKNK1, MKNK2, MKRN1, MKRN2, MKRN3, MKS1, MKX, MLC1, MLEC, MLF1, MLF1-DT, MLF2, MLH1, MLKL, MLLT1, MLLT10, MLLT3, MLLT6, MLNR, MLPH,
MLST8, MLX, MLXIP, MLXIPL, MLYCD, MMAB, MMACHC, MMADHC, MMD, MMD2, MME, MMEL1, MMP11, MMP14, MMP15, MMP16, MMP17, MMP2, MMP23B, MMP24, MMP24OS, MMP25, MMP28, MMP7, MMRN2,
MMS19, MMS22L, MMUT, MN1, MNAT1, MND1, MNMIP1, MNS1, MNT, MNX1, MNX1-AS2, MOAP1, MOB1A, MOB1B, MOB3A, MOB3B, MOB3C, MOB4, MOCOS, MOCS1, MOCS2, MOCS2-DT, MOCS3, MOGAT1, MOGAT3,
MOGS, MOK, MON1A, MON1B, MON2, MORC2, MORC3, MORC4, MORF4L1, MORF4L2, MORN1, MORN2, MORN3, MORN4, MORN5, MOS, MOSMO, MOSPD1, MOSPD2, MOSPD3, MOV10, MOV10L1, MOXD1, MPC1, MPC2,
MPDZ, MPEG1, MPG, MPHOSPH10, MPHOSPH10P1, MPHOSPH6, MPHOSPH8, MPHOSPH9, MPI, MPIG6B, MPL, MPLKIP, MPND, MPO, MPP1, MPP2, MPP3, MPP7, MPPE1, MPPED1, MPPED2, MPRIP, MPST, MPV17, MPV17L,
MPV17L2, MPZ, MPZL1, MPZL2, MPZL3, MRAP2, MRAS, MRC2, MRE11, MREG, MRFAP1, MRFAP1L1, MRFAP1L2, MRGBP, MRGPRF, MRGPRF-AS1, MRGPRG-AS1, MRI1, MRM1, MRM2, MRM3, MRNIP, MRNIP-DT, MRO, MROH1,
MROH2B, MROH6, MROH8, MRPL1, MRPL10, MRPL11, MRPL12, MRPL13, MRPL14, MRPL15, MRPL16, MRPL17, MRPL18, MRPL19, MRPL2, MRPL20, MRPL20-AS1, MRPL21, MRPL23, MRPL24, MRPL27, MRPL28, MRPL3, MRPL30, MRPL33,
MRPL34, MRPL35, MRPL36, MRPL37, MRPL38, MRPL39, MRPL4, MRPL40, MRPL41, MRPL43, MRPL44, MRPL45, MRPL46, MRPL47, MRPL48, MRPL49, MRPL50, MRPL51, MRPL52, MRPL53, MRPL54, MRPL55, MRPL57, MRPL58, MRPL9,
MRPS10, MRPS11, MRPS12, MRPS14, MRPS15, MRPS16, MRPS17, MRPS18A, MRPS18B, MRPS18C, MRPS2, MRPS21, MRPS22, MRPS23, MRPS24, MRPS25, MRPS26, MRPS27, MRPS28, MRPS30, MRPS30-DT, MRPS31, MRPS31P5, MRPS33, MRPS34,
MRPS35, MRPS5, MRPS6, MRPS7, MRPS9, MRRF, MRS2, MRTFA, MRTFB, MRTO4, MS4A14, MS4A6E, MS4A7, MSANTD2, MSANTD2-AS1, MSANTD3, MSANTD4, MSC, MSC-AS1, MSH2, MSH3, MSH5, MSH5-SAPCD1, MSH6, MSI1,
MSI2, MSL1, MSL2, MSL3, MSL3P1, MSLNL, MSMO1, MSMP, MSN, MSRA, MSRB1, MSRB3, MST1, MST1L, MST1R, MSTO1, MSX1, MSX2, MT-CYB, MT-ND1, MT-ND2, MT-ND3, MT-ND4, MT-ND4L, MT-ND6,
MT-RNR1, MT-RNR2, MT-TA, MT-TC, MT-TE, MT-TF, MT-TI, MT-TL1, MT-TM, MT-TN, MT-TR, MT-TT, MT-TV, MT-TY, MT1A, MT1E, MT1F, MT1G, MT1H, MT1IP, MT1JP, MT1M, MT1X, MT2A, MT3,
MTA1, MTA1-DT, MTA2, MTA3, MTAP, MTARC1, MTATP6P26, MTBP, MTCH1, MTCH2, MTCL1, MTCL2, MTCL3, MTCO1P22, MTCO2P5, MTCO3P12, MTCO3P47, MTCP1, MTCYBP18, MTDH, MTDHP3, MTERF1, MTERF2, MTERF3, MTERF4,
MTF1, MTF2, MTFMT, MTFP1, MTFR1, MTFR1L, MTFR2, MTG1, MTG2, MTHFD1, MTHFD1L, MTHFD2, MTHFD2L, MTHFD2P7, MTHFR, MTHFS, MTHFSD, MTIF2, MTIF3, MTLN, MTMR1, MTMR10, MTMR12, MTMR14, MTMR2,
MTMR3, MTMR4, MTMR9, MTMR9LP, MTNAP1, MTND1P15, MTND5P11, MTO1, MTOR, MTPAP, MTPN, MTR, MTRES1, MTREX, MTRF1L, MTRFR, MTRR, MTSS1, MTSS2, MTTP, MTURN, MTUS1, MTUS1-DT, MTUS2, MTX1,
MTX2, MUC1, MUC12, MUC12-AS1, MUC17, MUC19, MUC3A, MUC4, MUC5B, MUC6, MUL1, MUS81, MUTYH, MVB12A, MVB12B, MVD, MVK, MX1, MX2, MXD1, MXD3, MXD4, MXI1, MXRA5, MXRA7,
MXRA8, MYADM, MYB, MYBBP1A, MYBL1, MYBL2, MYBPC2, MYC, MYCBP, MYCBP2, MYCBP2-AS1, MYCBPAP, MYCL, MYCL-AS1, MYCN, MYCNOS, MYD88, MYDGF, MYEF2, MYG1, MYH10, MYH11, MYH9, MYH9-DT, MYL11,
MYL12-AS1, MYL12A, MYL12B, MYL3, MYL5, MYL6, MYL6B, MYL6B-AS1, MYL9, MYLIP, MYLK, MYLK3, MYNN, MYO10, MYO15A, MYO15B, MYO18A, MYO19, MYO1A, MYO1B, MYO1B-AS1, MYO1C, MYO1E, MYO1F, MYO1G,
MYO3A, MYO5A, MYO5B, MYO5C, MYO6, MYO7A, MYO7B, MYO9A, MYO9B, MYOCD, MYOF, MYOM2, MYOM3, MYORG, MYOZ3, MYPOP, MYRF, MYRF-AS1, MYRIP, MYSM1, MYT1L, MYZAP, MZB1, MZF1, MZT1,
MZT2A, MZT2B, N4BP2, N4BP2L1, N4BP2L2, N4BP3, NAA10, NAA15, NAA20, NAA25, NAA30, NAA35, NAA38, NAA40, NAA50, NAA50P2, NAA60, NAA80, NAAA, NAALAD2, NAALADL1, NAALADL2, NAB1, NAB2, NABP1,
NABP2, NACA, NACAD, NACC1, NACC2, NADK, NADK2, NADSYN1, NAE1, NAGA, NAGK, NAGLU, NAGPA, NAGPA-AS1, NAGS, NAIF1, NALCN, NALF1, NALF2, NALT1, NAMPT, NAMPT-AS1, NAMPTP1, NANOS1, NANOS3,
NANP, NANS, NAP1L1, NAP1L3, NAP1L4, NAPA, NAPB, NAPEPLD, NAPG, NAPRT, NAPSA, NARF, NARF-AS2, NARS1, NARS2, NASP, NAT10, NAT14, NAT16, NAT9, NATD1, NAV1, NAV2, NAV3, NAXD,
NAXD-AS1, NAXE, NAXEP1, NBAS, NBDY, NBEA, NBEAL1, NBEAL2, NBN, NBPF1, NBPF11, NBPF12, NBPF15, NBPF19, NBPF25P, NBPF26, NBPF3, NBPF9, NBR1, NBR2, NCALD, NCAM1, NCAM1-AS2, NCAM2, NCAN,
NCAPD2, NCAPD3, NCAPG, NCAPG2, NCAPH, NCAPH2, NCBP1, NCBP2, NCBP2AS2, NCBP3, NCCRP1, NCDN, NCEH1, NCF4, NCK1, NCK1-DT, NCK2, NCKAP1, NCKAP5, NCKAP5-AS2, NCKAP5L, NCKIPSD, NCLN, NCMAP, NCOA1,
NCOA2, NCOA3, NCOA4, NCOA5, NCOA6, NCOA7, NCOR1, NCOR2, NCR1, NCR3LG1, NCS1, NCSTN, NDC1, NDC80, NDE1, NDEL1, NDFIP2, NDFIP2-AS1, NDN, NDNF, NDOR1, NDRG1, NDRG2, NDRG3, NDRG4,
NDST1, NDST2, NDST3, NDST4, NDUFA1, NDUFA10, NDUFA11, NDUFA12, NDUFA13, NDUFA2, NDUFA3, NDUFA5, NDUFA6, NDUFA6-DT, NDUFA7, NDUFA9, NDUFAB1, NDUFAF1, NDUFAF2, NDUFAF3, NDUFAF4, NDUFAF5, NDUFAF6, NDUFAF7, NDUFAF8,
NDUFB1, NDUFB10, NDUFB11, NDUFB2, NDUFB2-AS1, NDUFB2P1, NDUFB3, NDUFB5, NDUFB6, NDUFB7, NDUFB8, NDUFB9, NDUFC1, NDUFC2, NDUFC2-KCTD14, NDUFS1, NDUFS2, NDUFS3, NDUFS4, NDUFS5, NDUFS6, NDUFS7, NDUFS8, NDUFV1, NDUFV1-DT,
NDUFV2, NDUFV2-AS1, NDUFV3, NEAT1, NEBL, NECAB1, NECAB2, NECAB3, NECAP1, NECAP2, NECTIN1, NECTIN1-AS1, NECTIN2, NECTIN3, NECTIN4, NEDD1, NEDD4, NEDD4L, NEDD9, NEFH, NEFL, NEFM, NEGR1, NEIL1, NEIL2,
NEIL3, NEK1, NEK10, NEK11, NEK2, NEK2-DT, NEK4, NEK4P2, NEK5, NEK6, NEK7, NEK8, NEK9, NELFA, NELFB, NELFCD, NELFE, NELL1, NELL2, NEMF, NEMP1, NEMP2, NEMP2-DT, NENF, NEO1,
NEPRO-AS1, NET1, NETO1, NETO2, NEU1, NEU3, NEU4, NEUID, NEURL1, NEURL1B, NEURL2, NEURL3, NEURL4, NEUROD1, NEUROG1, NEUROG2, NEUROG2-AS1, NEUROG3, NEXN, NF1, NF2, NFAM1, NFASC, NFAT5, NFATC1,
NFATC2, NFATC2IP, NFATC3, NFATC4, NFE2, NFE2L1, NFE2L1-DT, NFE2L2, NFE2L3, NFIA, NFIB, NFIB-AS1, NFIC, NFIL3, NFIX, NFKB1, NFKB2, NFKBIA, NFKBIB, NFKBID, NFKBIE, NFKBIL1, NFKBIZ, NFRKB, NFS1,
NFU1, NFX1, NFXL1, NFYA, NFYB, NFYC, NGDN, NGEF, NGF, NGFR, NGLY1, NGRN, NHEJ1, NHERF1, NHERF2, NHLRC1, NHLRC2, NHLRC3, NHLRC4, NHP2, NHS, NHSL1, NHSL2, NHSL3, NIBAN1,
NIBAN2, NIBAN3, NICN1, NICOL1, NID1, NID2, NIF3L1, NIFK, NIFK-AS1, NIFKP9, NIM1K, NIN, NINJ1, NINJ2, NINJ2-AS1, NINL, NIP7, NIPA1, NIPA2, NIPAL1, NIPAL2, NIPAL3, NIPAL4, NIPBL, NIPSNAP1,
NIPSNAP2, NIPSNAP3A, NIPSNAP3B, NISCH, NIT1, NIT2, NKAIN1, NKAIN2, NKAIN3, NKAIN4, NKAPD1, NKAPL, NKAPP1, NKD1, NKD2, NKILA, NKIRAS1, NKIRAS2, NKPD1, NKRF, NKTR, NKX1-1, NKX1-2, NKX2-1, NKX2-2,
NKX2-3, NKX2-5, NKX2-6, NKX2-8, NKX3-1, NKX3-2, NKX6-1, NKX6-2, NKX6-3, NLE1, NLGN1, NLGN2, NLGN4X, NLGN4Y, NLK, NLN, NLRC3, NLRC5, NLRP1, NLRP14, NLRP3, NLRX1, NMB, NMD3, NME1,
NME1-NME2, NME2, NME3, NME4, NME5, NME6, NME7, NME9, NMNAT1, NMNAT3, NMRAL1, NMRK1, NMRK2, NMT1, NMT2, NMU, NMUR1, NNT, NOAZFP, NOB1, NOC2L, NOC3L, NOC4L, NOCT, NOD1,
NOD2, NODAL, NOG, NOL10, NOL11, NOL12, NOL3, NOL4, NOL4L, NOL4L-AS1, NOL4L-DT, NOL6, NOL7, NOL8, NOL9, NOLC1, NOM1, NONO, NOP14, NOP16, NOP2, NOP53, NOP56, NOP58, NOP9,
NOPCHAP1, NOS1AP, NOS3, NOSIP, NOTCH1, NOTCH3, NOTCH4, NOTO, NOTUM, NOVA1, NOVA1-DT, NOVA2, NOX4, NOX5, NOXA1, NOXO1, NPAP1, NPAP1P4, NPAS1, NPAS2, NPAS3, NPAT, NPB, NPBWR2, NPC1,
NPC2, NPDC1, NPEPPS, NPEPPSP1, NPFFR1, NPFFR2, NPHP1, NPHP3, NPHP3-ACAD11, NPHP3-AS1, NPHP4, NPHS1, NPHS2, NPIPB2, NPL, NPLOC4, NPM1, NPM2, NPM3, NPNT, NPPA-AS1, NPPB, NPPC, NPR1, NPR2,
NPR3, NPRL2, NPRL3, NPTN, NPTX1, NPTX2, NPTXR, NPW, NPY, NPY1R, NPY2R, NPY5R, NQO1, NQO1-DT, NQO2, NQO2-AS1, NR0B1, NR1D1, NR1D2, NR1H2, NR1H3, NR1I2, NR2C1, NR2C2, NR2C2AP,
NR2E1, NR2F1, NR2F1-AS1, NR2F2, NR2F2-AS1, NR2F6, NR3C1, NR3C2, NR4A1, NR4A2, NR4A3, NR5A1, NR5A2, NR6A1, NRARP, NRAS, NRAV, NRBP1, NRBP2, NRCAM, NRDC, NRDE2, NREP, NREPP2, NRF1,
NRG1, NRG2, NRG3, NRG4, NRGN, NRIP1, NRIP2, NRIP3, NRIP3-DT, NRK, NRL, NRM, NRN1, NRP1, NRP2, NRROS, NRSN1, NRSN2, NRSN2-AS1, NRXN1, NRXN2, NRXN3, NSA2, NSD1, NSD2,
NSD3, NSDHL, NSFL1C, NSG1, NSG2, NSL1, NSMAF, NSMCE1, NSMCE1-DT, NSMCE2, NSMCE3, NSMCE4A, NSMF, NSRP1, NSUN2, NSUN3, NSUN4, NSUN5, NSUN6, NSUN7, NT5C, NT5C1A, NT5C2, NT5C3A, NT5C3B,
NT5DC1, NT5DC2, NT5DC3, NT5DC4, NT5E, NT5M, NTAN1, NTAQ1, NTF3, NTF4, NTHL1, NTM, NTMT1, NTN1, NTN3, NTN4, NTNG1, NTNG2, NTPCR, NTRK1, NTRK2, NTRK3, NTSR1, NTSR2, NUB1,
NUBP1, NUBP2, NUBPL, NUCB1, NUCB2, NUCLEOLIN, NUDC, NUDCD1, NUDCD2, NUDCD3, NUDT1, NUDT10, NUDT11, NUDT12, NUDT14, NUDT16-DT, NUDT16L1, NUDT17, NUDT18, NUDT19, NUDT19P5, NUDT2, NUDT21, NUDT22, NUDT3,
NUDT4, NUDT5, NUDT6, NUDT7, NUDT8, NUDT9, NUF2, NUFIP1, NUFIP2, NUMA1, NUMBL, NUP133, NUP153, NUP155, NUP160, NUP188, NUP210, NUP214, NUP37, NUP42, NUP43, NUP50, NUP50-DT, NUP54, NUP58,
NUP62, NUP62CL, NUP85, NUP88, NUP93, NUP93-DT, NUP98, NUS1, NUSAP1, NUTF2, NUTM1, NUTM2A-AS1, NUTM2B-AS1, NVL, NWD2, NXF1, NXN, NXNL2, NXPE3, NXPH1, NXPH2, NXPH3, NXPH4, NXT1, NXT2,
NYAP1, NYNRIN, OAF, OARD1, OAS3, OASL, OAT, OAZ1, OAZ2, OAZ3, OBI1, OBI1-AS1, OBSCN, OBSCN-AS1, OBSL1, OCA2, OCEL1, OCIAD1, OCIAD2, OCLN, OCRL, ODAD1, ODAD2, ODAD3, ODAD4,
ODC1, ODF2, ODF2L, ODR4, OFD1, OFD1P17, OGA, OGDH, OGDHL, OGFOD1, OGFOD2, OGFOD3, OGFR, OGFR-AS1, OGFRL1, OGG1, OGT, OIP5, OLA1, OLFM1, OLFM2, OLFM3, OLFML2A, OLFML2B, OLIG1,
OLIG2, OLMALINC, ONECUT1, ONECUT2, OOEP, OOEP-AS1, OPA1, OPA3, OPCML, OPHN1, OPLAH, OPN3, OPRD1, OPRK1, OPRL1, OPRM1, OPTN, OR2I1, OR4L1, OR7E14P, OR7E159P, ORAI1, ORAI2, ORAI3, ORC1,
ORC2, ORC3, ORC4, ORC5, ORC6, ORMDL1, ORMDL3, OS9, OSBP2, OSBPL10, OSBPL11, OSBPL1A, OSBPL3, OSBPL5, OSBPL6, OSBPL7, OSBPL8, OSBPL9, OSCAR, OSCP1, OSER1, OSER1-DT, OSGEP, OSGEPL1, OSGEPL1-AS1,
OSGIN1, OSGIN2, OSM, OSMR, OSR1, OSR2, OST4, OSTC, OSTF1, OSTM1, OTOP1, OTOP2, OTOP3, OTP, OTUB1, OTUD1, OTUD3, OTUD4, OTUD5, OTUD6B, OTUD6B-AS1, OTUD7A, OTUD7B, OTULIN, OTULIN-DT,
OTULINL, OTX1, OTX2, OTX2-AS1, OVCA2, OVOL1, OVOL2, OVOS2P, OXA1L, OXA1L-DT, OXCT1, OXCT2, OXCT2P1, OXGR1, OXLD1, OXNAD1, OXR1, OXSM, OXSR1, OXT, OXTR, P2RX1, P2RX2, P2RX4, P2RX5,
P2RX5-TAX1BP3, P2RX6, P2RY2, P2RY6, P2RY8, P3H1, P3H2, P3H2-AS1, P3H3, P3H4, P4HA1, P4HA2, P4HA3, P4HA3-AS1, P4HB, P4HTM, PA2G4, PAAF1, PABIR1, PABIR2, PABPC1, PABPC1L, PABPC4, PABPC5, PABPC5-AS1,
PABPN1, PABPN1L, PACC1, PACRG, PACRGL, PACS1, PACS2, PACSIN1, PACSIN2, PACSIN3, PADI2, PADI4, PAF1, PAFAH1B1, PAFAH1B2, PAFAH1B3, PAFAH2, PAG1, PAGR1, PAH, PAICS, PAIP1, PAIP2, PAK1, PAK1IP1,
PAK2, PAK3, PAK4, PAK5, PAK6-AS1, PALB2, PALD1, PALLD, PALM, PALM2, PALM2AKAP2, PALM3, PALS1, PALS2, PAM, PAM16, PAMR1, PAN2, PAN3, PANK1, PANK1-AS1, PANK2, PANK3, PANK4, PANX1,
PANX2, PAOX, PAPLN, PAPOLA, PAPOLB, PAPOLG, PAPSS1, PAPSS2, PAQR3, PAQR4, PAQR5, PAQR5-DT, PAQR8, PAQR9, PAQR9-AS1, PARAIL, PARD3, PARD3B, PARD6A, PARD6B, PARD6G, PARD6G-AS1, PARG, PARGP1, PARK7,
PARL, PARN, PARP1, PARP10, PARP11, PARP12, PARP14, PARP15, PARP16, PARP2, PARP3, PARP4, PARP6, PARP8, PARP9, PARPBP, PARVA, PARVB, PARVG, PASK, PATJ, PATL1, PATL1-DT, PATL2, PATZ1,
PAWR, PAWRP1, PAX1, PAX2, PAX3, PAX5, PAX6, PAX7, PAX8, PAX8-AS1, PAX9, PAXBP1, PAXBP1-AS1, PAXIP1, PAXIP1-DT, PBK, PBRM1, PBX1, PBX2, PBX3, PBX4, PBXIP1, PC, PCAT7, PCBD1,
PCBD2, PCBP1, PCBP1-AS1, PCBP2, PCBP3, PCBP4, PCCA, PCCB, PCDH1, PCDH10, PCDH10-DT, PCDH15, PCDH17, PCDH19, PCDH7, PCDH8, PCDH9, PCDHAC1, PCDHB1-AS1, PCDHGA11, PCDHGB2, PCDHGB6, PCDHGB7, PCDHGC3, PCDHGC4,
PCED1A, PCED1B, PCF11, PCGF1, PCGF2, PCGF3, PCGF3-AS1, PCGF5, PCGF6, PCID2, PCIF1, PCK2, PCLAF, PCLO, PCM1, PCMT1, PCMTD1, PCMTD2, PCNA, PCNP, PCNT, PCNX1, PCNX2, PCNX3, PCNX4,
PCNX4-DT, PCOLCE, PCOLCE-AS1, PCOLCE2, PCOTH, PCP4, PCSK1, PCSK1N, PCSK2, PCSK4, PCSK5, PCSK6, PCSK7, PCSK9, PCTP, PCYOX1, PCYOX1L, PCYT1A, PCYT2, PDAP1, PDCD10, PDCD11, PDCD2, PDCD2L, PDCD4,
PDCD5, PDCD6, PDCD6IP, PDCD6IPP2, PDCL3, PDE11A, PDE1A, PDE1B, PDE1C, PDE2A, PDE2A-AS1, PDE3A, PDE3B, PDE4A, PDE4B, PDE4C, PDE4D, PDE4D-AS1, PDE4DIP, PDE4DIPP6, PDE5A, PDE6B, PDE6D, PDE7A, PDE7B,
PDE8A, PDE8B, PDE9A, PDF, PDGFA, PDGFA-DT, PDGFB, PDGFC, PDGFD, PDGFRA, PDGFRB, PDGFRL, PDHA1, PDHA2, PDHB, PDHX, PDIA3, PDIA4, PDIA5, PDIA6, PDIK1L, PDK1, PDK2, PDK3, PDK4,
PDLIM1, PDLIM2, PDLIM3, PDLIM4, PDLIM5, PDLIM7, PDP1, PDP2, PDPK1, PDPN, PDPR, PDPR2P, PDS5A, PDS5B, PDSS1, PDSS2, PDX1, PDXDC1, PDXDC2P, PDXDC2P-NPIPB14P, PDXK, PDXP, PDXP-DT, PDYN-AS1, PDZD11,
PDZD2, PDZD4, PDZD7, PDZD8, PDZD9, PDZRN3-AS1, PDZRN4, PEA15, PEAK1, PEAK3, PEAR1, PEBP4, PECAM1, PECR, PEDS1, PEDS1-UBE2V1, PEF1, PEG10, PEG13, PEG3, PELATON, PELI2, PELI3, PELO, PELO-AS1,
PELP1, PELP1-DT, PEMT, PENK, PENK-AS1, PEPD, PER1, PER2, PER3, PERM1, PERP, PES1, PET100, PET117, PEX1, PEX10, PEX11A, PEX11B, PEX11G, PEX12, PEX13, PEX14, PEX16, PEX19, PEX2,
PEX26, PEX3, PEX39, PEX5, PEX5L, PEX6, PEX7, PFAS, PFDN1, PFDN2, PFDN4, PFDN5, PFDN6, PFKFB2, PFKFB3, PFKFB3-AS1, PFKFB4, PFKL, PFKM, PFKP, PFKP-DT, PFN1, PFN2, PFN3, PFN4,
PGAM1, PGAM5, PGAP1, PGAP2, PGAP3, PGAP4, PGAP6, PGBD1, PGBD2, PGBD4, PGBD5, PGCKA1, PGD, PGF, PGGHG, PGGT1B, PGK1, PGLS, PGLS-DT, PGLYRP1, PGM1, PGM2, PGM2L1, PGM3, PGM5,
PGM5P2, PGM5P3-AS1, PGP, PGPEP1, PGR, PGRMC1, PGRMC2, PGS1, PHACTR2, PHACTR3, PHACTR4, PHAF1, PHB1, PHC1, PHC2, PHETA2, PHF1, PHF10, PHF11, PHF12, PHF13, PHF19, PHF2, PHF20, PHF20L1,
PHF21A, PHF21B, PHF23, PHF24, PHF3, PHF5A, PHF6, PHF7, PHF8, PHIP, PHKA1, PHKA2, PHKB, PHKG2, PHLDA1, PHLDA1-AS1, PHLDA2, PHLDA3, PHLDB1, PHLDB2, PHLDB3, PHLPP1, PHLPP2, PHOSPHO1, PHOSPHO2,
PHOX2A, PHOX2B, PHOX2B-AS1, PHPT1, PHRF1, PHTF1, PHTF2, PHYH, PHYHD1, PHYHIP, PHYHIPL, PHYKPL, PI16, PI4KA, PI4KAP1, PI4KB, PIANP, PIAS1, PIAS2, PIAS3, PIAS4, PIBF1, PICALM, PICART1, PICK1

Factor: KDM2B (lysine demethylase 2B)
